Organism: Homo sapiens
Source: Enrichr library Enrichr Users Contributed Lists 2020
Set type: gene lists contributed by users
Resource: https://maayanlab.cloud/Enrichr

Down-regulated or lower (129):
KIF13A, MSRA, NSUN4, FGGY, TMEM81, DAB1, INSIG2, PTK2, HDAC9, CUL3, DACT3, ADORA3, PTPRE, MAP4K5, CDKL4, PRRC2A, PITPNC1, EXTL2, MAPK1, COL6A6, CDK14, SNX13, DR1, SELENOF, LIMCH1,
DYRK1A, PCDH18, HIVEP1, MED13, ANKS1B, CPEB3, ARMC10, WBP1L, ATAD2B, DDX21, USP54, C2, MPRIP, PTPDC1, FRMD4A, MAP2K5, CPEB4, RAC1, USP25, GAREM1, RNF13, IPPK, YAP1, IL4I1, FARP1,
MYRIP, BANP, BTG1, ACSL3, CLIP2, NRCAM, LRRC4C, GOLGA3, ARID5B, PRICKLE2, SRR, TXNDC11, FNIP2, TMEFF2, FGD4, TNKS, SDC3, TSPAN5, STOX2, NRXN2, ASAP1, SLC22A23, PHLPP1, MTHFD1L, ARID4A,
RNF149, PAPSS1, DNAH8, XKR5, SYT11, CD47, KLHL2, LGI1, ANXA11, BBS9, RASAL2, KCND2, LIG3, TMEM178B, TXLNB, SYNE1, KCNJ6, LANCL1, SCAP, ARHGAP10, AGMO, MAGI2, ITPR1, RAB11B, DHDDS,
EIF2B3, TTC3, JMJD1C, PCDH20, DENND1B, PJA2, NFIA, IFNGR2, FBXO38, CHD7, MVB12B, GOLPH3, TSPAN2, THRB, TXNIP, KCTD3, PLP1, SEPSECS, NCAM1, ADGRV1, ZHX1, KCNN2, MYO7A, GAS2, SFXN5,
TMEM18, GTF2A1, CDH6, TBC1D5

Gene list: just
